nuclear envelope
Homo sapiens, Harmonizome dataset GO Cellular Component Annotations 2015

The double lipid bilayer enclosing the nucleus and separating its contents from the rest of the cytoplasm; includes the intermembrane space, a gap of width 20-40 nm (also called the perinuclear space). (Gene Ontology, GO_0005635)

Link: http://amigo.geneontology.org/amigo/term/GO:0005635
Set type: cellular component

Genes (131):
- PLPP7 (phospholipid phosphatase 7 (inactive))
- NUP93 (nucleoporin 93)
- POM121 (POM121 transmembrane nucleoporin)
- TYRO3 (TYRO3 protein tyrosine kinase)
- ZFTRAF1 (zinc finger TRAF-type and ring finger containing 1)
- PLA2G4C (phospholipase A2 group IVC)
- MTA1 (metastasis associated 1)
- TOR1B (torsin family 1 member B)
- HTATIP2 (HIV-1 Tat interactive protein 2)
- RNF180 (ring finger protein 180)
- NUP85 (nucleoporin 85)
- POLR2M (RNA polymerase II subunit M)
- SIRT1 (sirtuin 1)
- SEC13 (SEC13 homolog, nuclear pore and COPII component)
- NSMF (NMDA receptor synaptonuclear signaling and neuronal migration factor)
- CENPF (centromere protein F)
- ROGDI (rogdi atypical leucine zipper)
- ATRAID (all-trans retinoic acid induced differentiation factor)
- MYOF (myoferlin)
- MGST2 (microsomal glutathione S-transferase 2)
- LMNB1 (lamin B1)
- MGST3 (microsomal glutathione S-transferase 3)
- PAFAH1B1 (platelet activating factor acetylhydrolase 1b regulatory subunit 1)
- MNS1 (meiosis specific nuclear structural 1)
- SLC2A9 (solute carrier family 2 member 9)
- TOR1A (torsin family 1 member A)
- LRRC59 (leucine rich repeat containing 59)
- CBX5 (chromobox 5)
- SUN5 (Sad1 and UNC84 domain containing 5)
- GPER1 (G protein-coupled estrogen receptor 1)
- PRKCZ (protein kinase C zeta)
- UACA (uveal autoantigen with coiled-coil domains and ankyrin repeats)
- NPC1 (NPC intracellular cholesterol transporter 1)
- RRM1 (ribonucleotide reductase catalytic subunit M1)
- PARP16 (poly(ADP-ribose) polymerase family member 16)
- SREBF1 (sterol regulatory element binding transcription factor 1)
- LMNA (lamin A/C)
- NUP43 (nucleoporin 43)
- POLA1 (DNA polymerase alpha 1, catalytic subunit)
- RTCB (RNA 2',3'-cyclic phosphate and 5'-OH ligase)
- SUN2 (Sad1 and UNC84 domain containing 2)
- SPAG4 (sperm associated antigen 4)
- RAC2 (Rac family small GTPase 2)
- AKAP6 (A-kinase anchoring protein 6)
- PARP1 (poly(ADP-ribose) polymerase 1)
- SLC67A1 (solute carrier family 67 member 1)
- MAPK3 (mitogen-activated protein kinase 3)
- KPNB1 (karyopherin subunit beta 1)
- AGPAT3 (1-acylglycerol-3-phosphate O-acyltransferase 3)
- NUCB2 (nucleobindin 2)
- ALOX5 (arachidonate 5-lipoxygenase)
- NRM (nurim)
- CNEP1R1 (CTD nuclear envelope phosphatase 1 regulatory subunit 1)
- S100A6 (S100 calcium binding protein A6)
- NELL1 (neural EGFL like 1)
- GHDC (GH3 domain containing)
- MTMR8 (myotubularin related protein 8)
- BNIP2 (BCL2 interacting protein 2)
- TNKS2 (tankyrase 2)
- CLGN (calmegin)
- SUN3 (Sad1 and UNC84 domain containing 3)
- NUP54 (nucleoporin 54)
- RAE1 (ribonucleic acid export 1)
- DHRS2 (dehydrogenase/reductase 2)
- SYNE2 (spectrin repeat containing nuclear envelope protein 2)
- TREX1 (three prime repair exonuclease 1)
- MLIP (muscular LMNA interacting protein)
- GMCL1 (germ cell-less 1, spermatogenesis associated)
- NUP210 (nucleoporin 210)
- NUP160 (nucleoporin 160)
- APOE (apolipoprotein E)
- TRPC7 (transient receptor potential cation channel subfamily C member 7)
- FAF1 (Fas associated factor 1)
- NUP37 (nucleoporin 37)
- RTN4 (reticulon 4)
- TMPO (thymopoietin)
- NUP62 (nucleoporin 62)
- XPO1 (exportin 1)
- NUP35 (nucleoporin 35)
- EMD (emerin)
- MTMR6 (myotubularin related protein 6)
- ANXA11 (annexin A11)
- KCNH2 (potassium voltage-gated channel subfamily H member 2)
- TNMD (tenomodulin)
- NUP188 (nucleoporin 188)
- DNASE1 (deoxyribonuclease 1)
- IRAG2 (inositol 1,4,5-triphosphate receptor associated 2)
- LTC4S (leukotriene C4 synthase)
- BNIP3L (BCL2 interacting protein 3 like)
- GNAZ (G protein subunit alpha z)
- UBXN4 (UBX domain protein 4)
- SYNE3 (spectrin repeat containing nuclear envelope family member 3)
- AGPAT5 (1-acylglycerol-3-phosphate O-acyltransferase 5)
- NDEL1 (nudE neurodevelopment protein 1 like 1)
- ABCF1 (ATP binding cassette subfamily F member 1)
- NUP133 (nucleoporin 133)
- TERF2IP (TERF2 interacting protein)
- WDFY3 (WD repeat and FYVE domain containing 3)
- LPIN1 (lipin 1)
- CTDNEP1 (CTD nuclear envelope phosphatase 1)
- LMNTD1 (lamin tail domain containing 1)
- SP140 (SP140 nuclear body protein)
- PTGER3 (prostaglandin E receptor 3)
- CBX3 (chromobox 3)
- NUP205 (nucleoporin 205)
- BAX (BCL2 associated X, apoptosis regulator)
- ATF6 (activating transcription factor 6)
- RANBP1 (RAN binding protein 1)
- NUP58 (nucleoporin 58)
- DST (dystonin)
- BNIP3 (BCL2 interacting protein 3)
- ANXA7 (annexin A7)
- SYNE1 (spectrin repeat containing nuclear envelope protein 1)
- SEH1L (SEH1 like nucleoporin)
- BNIP1 (BCL2 interacting protein 1)
- LBR (lamin B receptor)
- SIGMAR1 (sigma receptor chaperone 1)
- AAAS (aladin WD repeat nucleoporin)
- SUN1 (Sad1 and UNC84 domain containing 1)
- NUP98 (nucleoporin 98 and 96 precursor)
- FANCL (FA complementation group L)
- RNF43 (ring finger protein 43)
- TPR (translocated promoter region, nuclear basket protein)
- NUP107 (nucleoporin 107)
- ALOX5AP (arachidonate 5-lipoxygenase activating protein)
- SCGB1A1 (secretoglobin family 1A member 1)
- CLIC1 (CLIC family member 1)
- KCNJ11 (potassium inwardly rectifying channel subfamily J member 11)
- NUP155 (nucleoporin 155)
- HAX1 (HCLS1 associated protein X-1)
- OIT3 (oncoprotein induced transcript 3)
